Organism: Homo sapiens
Source: Harmonizome dataset PFOCR Pathway Figure Associations 2023
Set type: pathway

Genes (10):
- TANK (TRAF family member associated NFKB activator)
- IRAK4 (interleukin 1 receptor associated kinase 4)
- IRF7 (interferon regulatory factor 7)
- TLR7 (toll like receptor 7)
- MYD88 (MYD88 innate immune signal transduction adaptor)
- TLR3 (toll like receptor 3)
- IRAK1 (interleukin 1 receptor associated kinase 1)
- TLR4 (toll like receptor 4)
- NFKBIE (NFKB inhibitor epsilon)
- TIRAP (TIR domain containing adaptor protein)

Set: PMC3006139__F6
Subversion of Innate Defenses by the Interplay between DENV and Pre-Existing Enhancing Antibodies: TLRs Signaling Collapse (Pathway Figure Optical Character Recognition, )
Study: PMC3006139
Link: https://pfocr.wikipathways.org/figures/PMC3006139__F6.html
